Set: Regorafenib
Species: Homo sapiens
Database: Enrichr library MAGMA Drugs and Diseases
Set type: genes mapped to variants associated with a trait
Resource: https://github.com/nybell/drugsets/tree/main/DATA/GENESETS

Genes (28):
EGFR, VEGFA, BRAF, EPHA2, KDR, APC, RAF1, PIK3CA, KIT, ARAF, FLT1, FLT4, TEK, FRK, PDGFRB, VHL, MAPK11, ABL1, KRAS, RET, NTRK1, NRAS, FBXW7, PDGFRA, FGFR1,
DDR2, YES1, FGFR2
